# FOXD4L4 (forkhead box D4 like 4)

Organism: Homo sapiens
Source: ChEA3 tissue library, endocrine glands
Content: genes co-expressed with the factor in samples of this tissue

Co-expressed genes (300):
RP11-261C10.8, RP11-551G24.3, PRAMEF34P, RP11-1360M22.2, OR2Z1, OR2AT4, AP000949.1, MMP26, RP11-1081L13.5, KRTAP12-1, RP11-432M8.5, RP11-809H16.3, RP11-207F8.1, SUN5, KRT18P62, OOSP2, GARIN3P1, AC012354.8, KRT18P18, NOS2P1, SLC9B1P1, MTATP6P15, RP11-626K17.5, RP11-578F21.4, RP11-113D6.3,
SLC9B1P2, RP11-588D3.1, KRT36, RP11-1110J8.1, RP11-321E2.2, RP11-776K3.1, SLC6A6P1, H1-7, NF1P12, VCY, VCY1B, CDY6P, OCM2, LILRP2, STSP1, RP11-639F1.2, RP11-109E12.4, AC090960.1, CICP24, SETP10, PTPN2P1, NANOS2, RP3-389A20.5, PRG2, MBD3L2,
BDP1P, OR51B6, NANOGP5, CT45A5, LYPD2, MTCO3P15, RP11-432B6.3, ZNF705B, RP11-333E13.2, CICP17, THAP12P6, SNRPGP15, RP11-529A4.9, RP11-449D8.3, RP11-358N4.5, RNASEH2CP1, GS1-388B5.3, RP11-107G24.3, AGGF1P1, NCAPGP1, FAM187B, AC006335.2, MAGEB6, RFESDP1, Z95704.3,
CTC-479C5.6, CYCSP34, AGGF1P10, RP11-110J1.2, TPM3P1, RP13-638C3.6, RP11-332L8.1, CSPG4P4Y, RP11-433C9.3, GS1-124K5.9, RP11-676F20.2, RPL23AP21, DEFB122, KRT18P63, CSPG4P3Y, RP11-492I2.1, NMUR2, SI, PKD2L1, TAS1R2, VN1R110P, PCDHB3, KNOP1P2, GUCA1B, RP5-837I24.5,
RP11-157L3.9, RP1-85D24.2, RP11-44N12.4, RP11-101E19.8, RP11-616K22.1, ADAM20P2, AC009945.4, FTLP13, MTCO1P52, RP4-682C21.2, ANXA2R, UNC93B6, KRTAP5-5, RP11-1180F24.1, NPM1P8, GOLGA6L6, XXYAC-YM21GA2.1, LIM2, KRT8P15, AP000889.1, RP11-375N15.1, SLC25A31, RP3-405J10.5, ASCL3, RPL18AP14,
PARP4P1, KCNK4, RPL7P61, NIP7P3, FDPSP6, RP11-344N10.4, MTATP6P3, ELL2P2, RP11-75A9.1, CALM1P1, ASS1P7, RP11-582E3.4, RP4-535B20.2, RP11-558F24.2, SLC9B1P4, CTD-2262B20.1, BNIP3P26, RP11-267D19.2, RNASE7, PPP1R26P4, AC012513.4, BPIFA3, RPS3AP44, CYCSP51, AC005477.1,
ZNF658B, KRT33B, IRGC, TRIM43B, ANGPTL3, ZNF603P, RPTN, PPP3R2, FAM217A, GPR20, RPL21P5, RP11-552E4.3, CTD-2054N24.1, TRPV5, SVOPL, AC093162.5, REG1CP, RPS3AP54, CHRNA10, BCAS2P1, PTP4A1P7, AOX3P, RP11-505K9.3, ATP5MGP4, AC008850.3,
NPM1P29, TSPAN16, CNOT7P2, GPAA1P1, IL1RAPL2, RP3-477O4.5, RP11-566K19.9, PRSS57, OR52E7P, RP11-15B17.2, SLC6A10P, AQP12B, RP11-488L18.3, ABCF2P1, CICP9, RP11-526D8.11, RP11-89K10.2, RP11-1166P10.6, SYT10, RPL7AP60, SERPIND1, HNRNPA1P35, PSMD10P1, KRT8P4, CBLN2,
UQCRFS1P3, FAM201B, RPL7L1P11, CLCA4, GSTA6P, C10orf88, AC004754.3, ATP5F1AP8, RP11-278L15.7, DLX4, ALG1L14P, TAAR1, TCEA1P4, ABC12-47964100C23.1, UNG, NRL, RP11-643G16.3, MRPL49P1, TNPO1P1, KCNK9, KRTAP1-5, RP11-1134I14.2, PPIAP9, SPMAP2, ZNF658,
FRG1EP, DNM1P34, ADM5, ORM1, METTL24, SULT4A1, CLUHP4, EID3, DPP3P2, CRHBP, LYG1, C19orf18, GOLGA6L2, ANKRD35, ABHD17AP1, RP1-85D24.3, TRIM32, ACSM3, RP11-410L14.1, RP4-682E18.1, TMEM232, HSPD1P10, BBS12, CHRM3, MTND5P11,
COL25A1, AL138479.3, ZSWIM5, KLRC2, MFF, AIMP1P1, RPL23AP97, AK2P2, OSGEPL1, OR1F12P, HNRNPA1P74, PRSS33, AL356053.1, RPL7P7, ZNF444P1, POM121L9P, FAM47C, CH17-13I23.1, YPEL4, CHRNA6, LIN28AP1, TTC8, RP11-56B16.1, ACSM1, IFNW1,
ATG4C, GSTA10P, FOXB1, RP4-641G12.3, AK3, BMS1P12, INSL3, FXYD4, HSPD1P3, FAM9A, HTATIP2, AC010150.1, AC017035.2, SPTSSB, ZNF454, SHLD2P3, LDAH, CDO1, HARS2, VWA5A, ARL4AP2, MTND2P32, FREM3, TAS2R31, PLET1
